Disease: Smith-McCort dysplasia 1
Species: Mus musculus
Database: Alliance of Genome Resources disease annotations
Description: A Smith-McCort dysplasia that is characterized by short limbs and a short trunk with a barrel-shaped chest and has material basis in homozygous or compound heterozygous mutation in the DYM gene (607461) on chromosome 18q21.
Identifier: DOID:0081270
Synonyms: SMC1
Parent terms: is a Smith-McCort dysplasia
Evidence codes: IEA electronic annotation

Associated genes (1):
- Dym (dymeclin): implicated via orthology, IEA based on DYM (Hsa)
